Gene list: stiff
Species: Homo sapiens
Database: Harmonizome dataset GeneRIF Biological Term Annotations
Set type: biological term
Association: gene-biological term associations from literature-supported statements describing functions of genes
Measurement: association by literature curation

Genes (10):
- AMPH (amphiphysin)
- ECT2 (epithelial cell transforming 2)
- FBN1 (fibrillin 1)
- MIR18A (microRNA 18a)
- MYH10 (myosin heavy chain 10)
- MYH9 (myosin heavy chain 9)
- PRL (prolactin)
- SNTN (sentan, cilia apical structure protein)
- TOR1A (torsin family 1 member A)
- TTN (titin)
